Gene list: Congenital Arteriovenous Malformation
Species: Homo sapiens
Database: Harmonizome dataset DisGeNET Gene-Disease Associations
Link: https://www.disgenet.org/browser/0/1/0/C0003857
Set type: disease
Association: gene-disease associations curated from genetic association studies
Measurement: genetic association by data aggregation from genome-wide association and other genetic association studies

Genes (154):
ABCA2 ABCC1 ACE ACTB ACVRL1 ADAMTS3 AGT AKT1 ALCAM ALX3 ANGPT2 ANGPTL4 ANPEP ANXA5 APOE ARHGAP31 ARL6IP6 BDNF BLNK BMP10 BRAF BRCA1 BRCA2 BRIP1 CASP3
CBS CCBE1 CD34 CD6 CDH5 CDKN2A CLN3 COL18A1 COX8A CRYAB DLAT DLL4 DOCK6 EDN1 EDNRA EFNA1 EFNB2 ELN ENG EOGT EPHB2 EPHB4 ERCC4 ESAM ETS1
F2 F3 FANCA FANCB FANCC FANCD2 FANCE FANCF FANCG FANCI FANCL FANCM FAT4 FGF2 FLT1 FN1 FOXC2 GDF2 GJA5 GNAQ GUSB HIF1A HRAS ICAM1 IFNG
IL1B IL6 ITGB8 KDR KLF2 KRAS MAD2L2 MAP2K1 MAPK1 MDM2 MDM4 MGP MMP2 MMP3 MMP9 MNX1 MSH3 MTOR MVP MYB NES NOS1 NOS1AP NOS2 NOS3
NOTCH1 NOTCH3 NOTCH4 PAGE1 PAGE4 PALB2 PCYT1A PDGFD PDGFRB PECAM1 PIK3CA PIK3CB PIK3CD PIK3CG PIK3R4 PLOD2 PTEN PTPN14 RAD51 RAD51C RASA1 RBBP8 RBPJ RFWD3 S100B
SLC2A1 SLPI SLX4 SMAD4 SMG8 SMS SMUG1 SNCA SOX17 SOX2 SPP1 STAT3 SYNGAP1 TEK TGFB1 TGFB2 TGFB3 TGFBR1 THBS1 TLR4 TMEM100 TNF UBE2T VCAM1 VEGFA
VHL VPS51 VWF XRCC2
